PMC9348598-MOL2-16-2823-s009.docx-2-Correlation Between FGFR2 Protein H-score Levels With mRNA Log2 Levels Of FGFR2
Homo sapiens, Enrichr library Rummagene kinases

Study: PMC9348598
Set type: gene sets mined from supplementary tables of open-access papers
Resource: https://rummagene.com/

Genes (21):
EFNA5, CCL2, TGFB3, AHR, BRCA1, BCL2L1, EBAG9, IRS1, BMP4, MMP9, NR3C1, JUNB, ESR1, AKAP1, LPL, LGALS1, CKB, S100A6, NCOA3, BMP7, CITED2
